# neuropeptide catabolic process

Organism: Gallus gallus
Source: Gene Ontology annotations
Aspect: biological process
Evidence codes: IEA electronic annotation

The chemical reactions and pathways resulting in the breakdown of neuropeptides. Neuropeptides are signaling peptides that travel across a synaptic junction.

Genes annotated directly (1):
- CTSH (cathepsin H): involved in, IEA

Further genes annotated to more specific terms (2):
ACE, ECE1

Identifier: GO:0010813
Parent terms: is a peptide catabolic process
Child terms with annotated genes: substance P catabolic process (2)
